Color vision test abnormality
Homo sapiens, Human Phenotype Ontology gene annotations

Identifier: HP:0030584
Synonyms: Colour vision test abnormality
Parent terms: is a Color vision defect
Child terms with annotated genes: Abnormal Ishihara plate test (1)

Genes with this phenotype in their diseases (9):
- ATF6 (activating transcription factor 6): Achromatopsia (ORPHA:49382, very frequent)
- CNGA3 (cyclic nucleotide gated channel subunit alpha 3): Achromatopsia (ORPHA:49382, very frequent)
- CNGB3 (cyclic nucleotide gated channel subunit beta 3): Achromatopsia (ORPHA:49382, very frequent)
- FA2H (fatty acid 2-hydroxylase): Fatty acid hydroxylase-associated neurodegeneration (ORPHA:329308, frequent)
- GNAT2 (G protein subunit alpha transducin 2): Achromatopsia (ORPHA:49382, very frequent)
- OPN1SW (opsin 1, short wave sensitive): Tritanopia (ORPHA:88629, frequent)
- PDE6C (phosphodiesterase 6C): Achromatopsia (ORPHA:49382, very frequent)
- PDE6H (phosphodiesterase 6H): Achromatopsia (ORPHA:49382, very frequent)
- RPGR (retinitis pigmentosa GTPase regulator): Achromatopsia (ORPHA:49382, very frequent)

Further genes annotated to more specific terms (1):
- AFG3L2 (AFG3 like matrix AAA peptidase subunit 2)
